Organism: Homo sapiens
Source: Enrichr library Virus-Host PPI P-HIPSTer 2020
Set type: human proteins that interact, or are predicted to interact, with a virus or viral protein
Resource: http://phipster.org/

Genes (28):
RB1, BRCA1, ATM, YWHAE, YWHAZ, STAT3, YWHAH, TRGV3, SIRPB2, FN1, ESR1, YWHAG, VCAM1, IGSF9, RBL1, STAT1, SRC, CTLA4, MDM2, IGSF6, SIRPA, CD7, YWHAQ, YWHAB, GRB2,
SFN, CD244, CD8A

Gene set: Hepatitis C virus subtype 1a E2 protein
